Apoptosis suppressors, FerrDb: gene and evidence
Organism: Homo sapiens

OPN3: GOBP: negative regulation of apoptotic process [OPN3 inhibits Apoptosis; go]
ATG5: GOBP: negative regulation of apoptotic process [ATG5 inhibits Apoptosis; go]
MAP4K4: GOBP: negative regulation of apoptotic process [MAP4K4 inhibits Apoptosis; go]
BOK: GOBP: negative regulation of apoptotic process [BOK inhibits Apoptosis; go]
PCDHGC3: GOBP: negative regulation of apoptotic process [PCDHGC3 inhibits Apoptosis; go]
DDR2: GOBP: negative regulation of apoptotic process [DDR2 inhibits Apoptosis; go]
SIAH2: GOBP: negative regulation of apoptotic process [SIAH2 inhibits Apoptosis; go]
NAA35: GOBP: negative regulation of apoptotic process [NAA35 inhibits Apoptosis; go]
COMP: GOBP: negative regulation of apoptotic process [COMP inhibits Apoptosis; go]
ADORA2A: GOBP: negative regulation of apoptotic process [ADORA2A inhibits Apoptosis; go]
CHST11: GOBP: negative regulation of apoptotic process [CHST11 inhibits Apoptosis; go]
PLK3: GOBP: negative regulation of apoptotic process [PLK3 inhibits Apoptosis; go]
MAEL: GOBP: negative regulation of apoptotic process [MAEL inhibits Apoptosis; go]
XBP1: GOBP: negative regulation of apoptotic process [XBP1 inhibits Apoptosis; go]
ACVR1: GOBP: negative regulation of apoptotic process [ACVR1 inhibits Apoptosis; go]
TNFRSF18: GOBP: negative regulation of apoptotic process [TNFRSF18 inhibits Apoptosis; go]
GLO1: GOBP: negative regulation of apoptotic process [GLO1 inhibits Apoptosis; go]
NFE2L2: GOBP: negative regulation of apoptotic process [NFE2L2 inhibits Apoptosis; go]
PRKCQ: GOBP: negative regulation of apoptotic process [PRKCQ inhibits Apoptosis; go]
NTSR1: GOBP: negative regulation of apoptotic process [NTSR1 inhibits Apoptosis; go]
TLE1: GOBP: negative regulation of apoptotic process [TLE1 inhibits Apoptosis; go]
NOTCH2: GOBP: negative regulation of apoptotic process [NOTCH2 inhibits Apoptosis; go]
MTOR: GOBP: negative regulation of apoptotic process [MTOR inhibits Apoptosis; go]
PIK3CA: GOBP: negative regulation of apoptotic process [PIK3CA inhibits Apoptosis; go]
TNIP2: GOBP: negative regulation of apoptotic process [TNIP2 inhibits Apoptosis; go]
